Factor: NFIA (nuclear factor I A)
Species: Homo sapiens
Database: ChIP-Atlas target genes
Method: ChIP-seq peaks within 1 kb of the transcription start site, averaged over public experiments; at most 1,000 genes are listed

Genes ranked by mean peak score (1000):
ZNF530, NPAS4, SYN3, GPR35, NGEF, HIF3A, XKR7, BAZ2A, KLKB1, KCTD14, IQSEC3, RIPOR3, IRF9, ACSM1, PYROXD2, CBFA2T2, GINM1, UBR2, CX3CL1, TEF, YBX3, GFOD1, AJUBA, ECH1, ATP2B4,
TSC22D4, IDH3A, AGMAT, RNF149, MTRNR2L2, TFR2, CEP170B, HRCT1, SLCO2A1, SLC25A45, PIK3R3, ASGR1, SVIP, GREB1, ACAT1, CYB5R3, STT3A, SFN, CYTH1, PCK1, ECI1, USP31, P2RY8, ZNF484, ZNF76,
LOC110384692, C4B_2, C4B, C4A, PIPOX, FAM117B, HERC5, GMDS, PNKD, OSBPL7, CDON, CACFD1, LDAH, OXA1L, BAHCC1, SOAT1, ACOT6, MDM2, ATP6V0D1, CS, MRPL34, DCHS2, POP7, CAMP, GCHFR,
GLRA1, ENO3, TCAF2, PPIL1, TNIP1, MAOB, LRRC66, ACOX2, HTR5A, CDC73, LZTS2, CISD3, MAD2L1BP, GTPBP2, PNRC1, CCL15, CTNNA1, VWA7, SLC16A3, CDKN1A, NKD1, CHD3, UQCRC2, CELSR3, CYP3A43,
MTF2, TMEM18, UTP14C, STRN3, AP4S1, DLC1, GOT2, MTRNR2L8, MRPL45, URB1, HTT, PPM1K, PCIF1, RNF19A, MUS81, MPZL3, PLD6, FNTA, NFKBIA, IL1RAP, SERPINB6, SAMD10, PRPF6, INSM2, RTL10,
GNB1L, PRAP1, CHP2, REM2, AKAP1, RNF186, CYP4F3, SULT1A4, SULT1A3, CCDC9B, RNASE2, CFI, PLIN1, PELATON, GAMT, CSNK2A3, PIWIL2, IL7, B3GNT3, NUPR1, RCBTB2, ATF7-NPFF, ATF7, NR2C2, HSD17B11,
NDE1, MARF1, L1CAM, GPR108, ETV4, TPGS1, NUP153, RAB8A, NREP, FOXRED2, TSACC, CCT3, PPAT, PAICS, BCAR3, HSBP1L1, ZNF792, GUCA2A, AGFG2, RAMAC, CACUL1, LGALS3BP, DHRS13, EPHA10, SAAL1,
GGT5, TMEM86A, CCN5, SLC44A4, C16orf89, CRLS1, SEMA4B, FAM162A, MIX23, CSF1, ZNF200, AHNAK, FBXO7, CPLX2, ACSM5, BHLHE40, CCDC134, AGMO, CAT, IKBKG, TBC1D17, AKT1S1, MOV10, C4BPB, SLC25A28,
FANCL, GGT1, WFIKKN1, VPS36, TCP11L1, CAMK1, RORC, CLK2, TIGD5, EEF1D, TMT1A, CAND1, ATXN7L3B, H2BC11, H2AC11, SH3TC1, SNRNP70, CNOT11, SGK2, IRF2BPL, HEXB, TTC27, VILL, TMEM170A, SERPINA5,
STARD9, RAB37, MLX, ABCA3, SGPP1, NR0B2, OSGIN1, ATP8B3, FRAS1, SLC22A7, DAGLB, ITPA, MTARC1, MLXIPL, CCNC, ARG1, MOGAT1, AVPI1, PGF, S100A13, S100A1, SEPTIN3, TGIF2-RAB5IF, TGIF2, CCNYL1,
RSAD2, SLC45A4, CYP7A1, ATIC, BRI3BP, SLC22A4, ANGPTL8, OGG1, MAFG, SNAP25, DAG1, MAPK13, HSPB1, CERS4, ZMYM3, POLA2, FLOT2, PTDSS2, NARF, ZNF180, SEMA6A, NAGLU, PTP4A1, SLX4, CYB5B,
SHMT1, LAMB3, SNRNP200, LONRF3, MASP2, SCN1A, PTCH1, ERAP1, NUP62, IL4I1, ATF5, TTLL6, STK39, ACOT11, TICRR, S100A14, PDE4D, CLDN6, PSMC4, FUCA2, SCARB1, TRA2B, ACBD5, ZFAND4, SPSB1,
SLC19A2, DTNBP1, SLC6A12, TMED6, NKX6-3, MARVELD3, DNMT3A, CRTAP, PPM1J, MATCAP1, ZCWPW2, AZI2, SLC25A10, PPCDC, CHGB, KRT17, NMB, BMF, TJP3, AKTIP, RELA, PRKAA1, MID1IP1, CCDC91, FANCE,
A2ML1, FLYWCH2, EEIG1, TEN1, ACOX1, TMEM230, MTHFR, CLCN6, MUC5B, STAT3, ARHGEF37, SLC6A9, FGL1, TACO1, DENND6A, DNAJC22, ZKSCAN3, CYB5A, SST, UQCC6, SPACA6, SLC60A2, ZDHHC18, TRMT10A, MTTP,
PNLIPRP1, TSPAN4, AGT, TOP6BL, TUBB4B, DNASE1, GABARAP, INAFM2, HAL, SPATS2L, SELENBP1, SRSF2, MFSD11, TNPO2, TULP3, CRY2, MOGAT3, SLCO2B1, REPIN1, SCD, MYG1, BLTP3A, EEF1AKMT2, TSPAN3, MXRA7,
RHBDD1, IRS1, ACSL1, PVALB, PLEKHA3, CDKN2AIP, CREB5, SLC28A1, NFIL3, SCML1, RHOJ, QKI, CYP4F11, TTC31, LRSAM1, GCAT, RRAS, GPT, SULT1A1, DAP, LYRM2, TMEM52, CALD1, AGFG1, LATS1,
WDR13, PGC, OXSR1, SLC35C1, LTBP3, SLC26A11, SGSH, BDH1, TEAD2, RXFP4, BARHL1, HMGA2, ORM1, LDHA, HPCA, RIGI, NPC1L1, MAPK8IP2, SEH1L, EEF2K, ARHGAP19, HOMER2, TUFT1, MBLAC1, C11orf97,
ASB9, MRPS23, UBE2L3, LAMA5, GABARAPL2, CAVIN1, GPR137C, DUSP1, MIA2, TMEM14B, TCEA2, SLC46A1, ANKRD2, IL6, LPIN2, DNAJB5, ZNF223, IFI30, DOK7, SSTR5, NHLRC1, RAD54L, DARS1, ICAM2, CASP9,
SQOR, VPS37A, MRPS18C, HELQ, CYB5R4, CNOT7, CCN2, SEPTIN9, NEURL2, CTSA, TTC38, TMEM242, NRSN1, NUP85, NOD2, MIOX, ZNF584, ITIH4, VWC2L, TOR4A, NHSL3, BPIFB2, SRI, MAP2K3, KANSL3,
TBC1D8B, MAB21L4, WDR74, RAB3GAP2, NCKAP5L, MBNL1, IMPA2, FAM133B, ARMH2, TMEM120A, TARS1, RMI1, PDK3, HNRNPK, N4BP2L2, ZNF549, ANAPC10, ABCE1, EGLN1, PRKD2, WNT2B, VAPA, SCN8A, C1orf115, CRISPLD2,
DEMA1, C18orf21, ALB, POLR2M, C5orf24, LRRC59, TNFRSF12A, RAB5IF, POLR3E, PLEKHM3, VIRMA, FREM1, NOL11, ICAM1, ANXA9, HEMK1, ARHGAP35, MZF1, SDC1, GDPD3, SCRT1, CD58, APP, JARID2, ASB13,
SLC39A3, RB1, PSMB2, GPR176, SLC30A7, EIF4EBP3, LINS1, ASB7, EEF1A1, TINAGL1, EIF4H, PTBP1, FGF11, VTA1, NMBR, MINDY4, ST3GAL5, TTC13, NR1H4, KDM1A, PALMD, RBIS, SLC2A4RG, KCNE1, SERPINE1,
UQCC2, RNASET2, PPP6R1, TMEM177, SLC2A4, SEMA3C, ACLY, ABCC3, SLC7A2, NDUFB3, HYCC2, ALDH3A1, STX16, WBP4, ELF1, NCBP2AS2, NCBP2, CORO6, ANXA2R, ZCCHC3, UGT2B10, HES3, SLC41A3, SLC44A1, PLS3,
MYLK4, TENT5B, ARSF, NUP42, RPS7, BCAM, PACSIN3, CDK5RAP1, ACSF2, ORM2, KLF16, HIP1, ZNF461, UGT2A3, ATP6V0E1, GYG2, ELMO2, PEX3, DAAM1, ADAT2, C16orf86, PRMT5, TANK, PMVK, PGAP3,
ERBB2, GDAP1L1, CPN2, NDUFAF5, NADSYN1, ESF1, CDC42EP2, PPARD, LRIG3, MAFF, DNAJB4, SMIM12, PSMD7, H4C12, EPS8, DEPTOR, WDR25, WARS1, SARDH, LHFPL5, CLK3, QTRT1, DHX9, PKN2, FUT5,
KRT8, CDIP1, RNF40, NTSR2, CELF3, CFAP119, CSTF1, AURKA, GCFC2, PNP, ZNF816-ZNF321P, ZNF816, FOSL2, PGP, CPSF1, GFER, RCBTB1, TTI2, MED23, CNTLN, RNH1, FGD4, NPPB, SRXN1, SUCO,
CXCL8, TRIM27, DNMT1, RAB40C, PTGES, TMEM14C, IDH1, EPB41L5, SCGN, TNRC18, CIPC, VPS33A, DMTN, CGGBP1, C3orf38, SRRM3, PHB2, DYNC1H1, SPP1, IPO4, VAX2, TRAF4, ZNF230, GPN2, WASHC2C,
PPM1D, IL15RA, VTN, SNX15, NADK, ASAH2B, CYRIB, NBR1, NFILZ, CPVL, CHN2, METTL23, JMJD6, PKD1, PSMB7, HINT3, SNRPB2, DHRS2, PGD, LINC02907, SALL4, AP3M2, METTL8, DCAF17, CA5A,
PMP22, THUMPD1, RAB28, PCGF2, ZNF653, NID1, GTF2B, PLEKHH3, NRL, RNF43, FADS2, FADS1, WDFY1, SIRT4, SNF8, SDCBP2, MOSMO, TMEM258, SLC5A11, FEN1, MLYCD, ALDH3B1, ABCB6, WDR36, PNPLA2,
GPD1L, NT5DC3, ADAMTS12, SOD2, SPRED1, SLC35A3, SLC2A14, EDEM2, ATP5MC2, TBC1D9, MVB12A, DCHS1, BST2, CEACAM1, LIMS1, SIX5, NUTM1, NOP10, NME1-NME2, NME1, EXOC2, ZNF697, MYO18A, HIGD1A, VGF,
GTF3C3, SERF2, ELL3, IFRD2, SLC25A21, UBE2G1, PDS5A, HIKESHI, TRAPPC2L, POLR2E, GALNS, FKBP5, NUP107, MLF2, IFI44L, EIF2S2, WDR82, TMOD1, TIGD4, ARFIP1, VNN3P, CCDC150, ZSCAN9, TPP2, PPME1,
ETFDH, C4orf46, C2CD3, ST3GAL6, IFT43, ESRRA, DCP1A, SF3A3, ZNF8, RNF212B, H4C3, FRA10AC1, BRD2, BCAR1, TNS2, HBP1, SCAF11, NDUFS3, LRRN4, KBTBD4, SLC19A1, NDUFAF1, HPN, PRKAR2A, XRN2,
EXTL2, SOX6, MLLT10, RPF2, GRAMD1A, GRM1, NDUFAB1, POLDIP3, AGK, ACAA2, SERINC2, SLC17A9, S100A4, SPHK1, MFF, SAR1B, CRELD1, TARBP2, ADAMTSL2, IDH3B, DCAF11, TGFBR2, PLIN5, CKS2, PACSIN2,
CCDC15, ZKSCAN4, STING1, SPAG1, DSTYK, DPP8, RABGAP1L, PRKRIP1, VPS26C, NDUFA6, LGALS1, TIMM21, OSBPL6, FBXO15, ZBTB26, KATNA1, IL1RN, IFT88, INHBE, FRK, FGA, SLC12A5, YARS1, S100PBP, PRPF18,
NSFL1C, DRG1, ACSM2B, SLC25A27, DLG3, CYP39A1, RRN3, MRPL58, ACSS3, ACSM2A, RER1, MORN1, IQGAP2, DGKD, TLCD3B, TEFM, ZBTB20, SALL1, NOL7, SF3B6, FAM228B, HSDL2, CTNNB1, CRYAB, TRIP4,
RNF11, INTS11, CPTP, AARS2, UNC80, TMEM106B, PTP4A2, F2, DENND3, TIGD1, NFIX, INF2, EIF4E2, ADAMTS1, MAPKAPK3, CISH, MED20, FITM2, BYSL, APTX, ANKS4B, MFAP3L, FGGY, AKR1A1, MTCH2,
NR1H3, SNRPE, UGT2B7, NAPB, EPHX1, DDX18, ZBTB4, POLR2A, HRH3, FAM107B, DHRS4, CBX2, TDG, OGDHL, STARD4, MRPL44, SLC30A5, BUD31, KLHL32, ZBED5, AMBP, KNL1, BSG, RPL27, TMEM64,
H4C11, CFDP1, AQR, PTPRN, MAP4K4, WDR70, MPP3, C19orf53, APOA5, PDE1C, NDUFS7, NCOA3, TCAIM, PCDHGC3, HPD, CWC25, TCIRG1, RANBP2, PDE1A, CERCAM, TM7SF3, SPINK1, SH3BP2, TRIM74, ZNF335,
ZNF165, NAT8, ACTR3, ZC3H12C, UNG, TRPM6, CASP7, ORMDL3, HPCAL1, ARHGAP24, RBM28, MRPL53, KANK2, BLOC1S6, DEAF1, BLOC1S3, TRAPPC6B, SNRPB, PRKCI, APLN, STAG1, N4BP2, ATG4D, TNK2, FKBP9,
CCDC59, G6PC1, CAMLG, RMND5A, MRPL10, LRRC46, TMEM181, STX3, OSBP2, GTF2H3, EIF2B1, DNAJB12, NFE2L2, COPS7B, UAP1, DR1, CLUH, GDF5, CEP250, RPL37, DHX8, CYLD, ATG5, NAA50, CAVIN2
